Gene set: ceramide catabolic process
Species: Homo sapiens
Database: Harmonizome dataset GO Biological Process Annotations 2015
Description: The chemical reactions and pathways resulting in the breakdown of ceramides, any N-acetylated sphingoid. (Gene Ontology, GO_0046514)
Link: http://amigo.geneontology.org/amigo/term/GO:0046514
Set type: biological process

Genes (12):
ACER1, GALC, GBA1, GBA2, GBA3, GLA, GM2A, HEXB, NAGA, NEU2, NEU3, NEU4
